# Formation of the Editosome

Organism: Homo sapiens
Source: Harmonizome dataset Reactome Pathways 2024
Set type: pathway
Association: protein-pathway associations from curated pathways
Measurement: association by literature curation

Genes (8):
- APOBEC3A (apolipoprotein B mRNA editing enzyme catalytic subunit 3A)
- APOBEC2 (apolipoprotein B mRNA editing enzyme catalytic subunit 2)
- APOBEC3C (apolipoprotein B mRNA editing enzyme catalytic subunit 3C)
- A1CF (APOBEC1 complementation factor)
- APOBEC3B (apolipoprotein B mRNA editing enzyme catalytic subunit 3B)
- APOBEC3H (apolipoprotein B mRNA editing enzyme catalytic subunit 3H)
- APOBEC1 (apolipoprotein B mRNA editing enzyme catalytic subunit 1)
- APOBEC4 (apolipoprotein B mRNA editing enzyme catalytic polypeptide like 4)

Link: https://reactome.org/PathwayBrowser/#/R-HSA-75094
